Organism: Caenorhabditis elegans
Source: WormBase anatomy annotations

Genes expressed here (37):
- arl-13 (ADP-ribosylation factor-like protein 13B): WBPaper00024444
- arl-6 (ADP-ribosylation factor-like protein 6): WBPaper00024444
- bas-1 (Aromatic-L-amino-acid decarboxylase): uncertain, WBPaper00024422
- bbs-5 (BBSome complex member bbs-5): WBPaper00013451
- ceh-13 (Homeobox protein ceh-13): WBPaper00005911
- che-13 (Intraflagellar transport protein che-13): WBPaper00005786
- che-2 (WD_REPEATS_REGION domain-containing protein): WBPaper00003761
- chn-1 (E3 ubiquitin-protein ligase CHIP): uncertain, WBPaper00006537
- cho-1 (High-affinity choline transporter 1): WBPaper00049020
- dmd-3 (Doublesex- and mab-3-related transcription factor dmd-3): WBPaper00031953
- eat-20 (Abnormal pharyngeal pumping eat-20): WBPaper00003907
- eff-1 (Protein kinase domain-containing protein): uncertain, WBPaper00005122
- egl-2 (Potassium voltage-gated channel protein eag): uncertain, WBPaper00003771
- flp-18 (SVPGVLRF-amide 3): uncertain, WBPaper00024197
- flp-6 (QQDSEVEREMM): uncertain, WBPaper00024197
- gly-2 (Alpha-1,6-mannosylglycoprotein 6-beta-N-acetylglucosaminyltransferase): WBPaper00005377
- hsp-43 (SHSP domain-containing protein): uncertain, WBPaper00004387
- ida-1 (Receptor-type tyrosine-protein phosphatase-like ida-1): WBPaper00004433
- ins-2 (putative insulin-like peptide beta-type 2): WBPaper00004623
- ldb-1 (LIM domain-binding protein 1;LIM interaction domain-containing protein): WBPaper00004360
- lov-1 (Location of vulva defective 1): WBPaper00003680
- mab-20 (Semaphorin-2A): WBPaper00003939
- mab-21 (Protein male abnormal 21): WBPaper00004801
- mab-23 (DM domain-containing protein mab-23): WBPaper00005463
- mab-3 (Protein male abnormal 3): WBPaper00004324
- mec-6 (Mechanosensory abnormality protein 6): WBPaper00005591
- nhr-22 (Nuclear hormone receptor family member nhr-22): uncertain, WBPaper00006194
- osm-5 (Intraflagellar transport protein 88 homolog): WBPaper00004603
- pkd-2 (Polycystin-2): WBPaper00003680; WBPaper00004854; WBPaper00031505
- rcan-1 (Calcipressin-like protein): uncertain, WBPaper00005829
- smp-1 (Sema domain-containing protein;Semaphorin-1A): uncertain, WBPaper00005258
- sop-3 (Mediator complex subunit 1;Mediator of RNA polymerase II transcription subunit 1.1): WBPaper00004616
- unc-103 (Cyclic nucleotide-binding domain-containing protein;Potassium voltage-gated channel unc-103): uncertain, WBPaper00027020
- unc-130 (Forkhead box protein unc-130): WBPaper00004380
- unc-17 (Vesicular acetylcholine transporter unc-17): WBPaper00049020
- unc-18 (Acetylcholine regulator unc-18): uncertain, WBPaper00028400
- unc-47 (Vesicular GABA transporter): WBPaper00050266

Genes expressed here: WBPaper00024175 (4):
- bbs-1 (BBSome complex member BBS1)
- bbs-2 (BBSome complex member bbs-2)
- bbs-8 (Tetratricopeptide repeat protein 8)
- osm-12 (BBSome complex member bbs-7)

Genes expressed here: uncertain, WBPaper00013489 (13):
- twk-9 (Potassium channel domain-containing protein;TWiK family of potassium channels protein 9)
- AH6.3 (uncharacterized protein)
- srw-140 (G-protein coupled receptors family 1 profile domain-containing protein)
- cwp-3 (Coexpressed With Polycystins)
- tbb-4 (Tubulin beta-4 chain)
- aptf-4 (Transcription factor aptf-4)
- ces-2 (Transcription factor ces-2)
- ceh-48 (One cut domain family member)
- hlh-10 (Helix-loop-helix protein 10)
- egl-46 (Transcription factor egl-46)
- cwp-1 (uncharacterized protein)
- cwp-4 (Coexpressed With Polycystins)
- cwp-2 (uncharacterized protein)

Structure: R6AR
Post-embryonic cell of pedigree V6R.pppppaaa, male sensory rays, neuron, striated rootlet.
Identifier: WBbt:0004016
Synonyms: V6R.pppppaaa
Parent terms: is a post-embryonic cell; is a R6A; part of ray 6 right
